Organism: Homo sapiens
Source: DisGeNET, curated associations
Class: Disease or Syndrome

Associated genes (42):
- ALB (albumin): score 0.30; CTD; 1 papers
- CXCR5 (C-X-C motif chemokine receptor 5): score 0.30; CTD; 1 papers
- CD3D (CD3 delta subunit of T-cell receptor complex): score 0.30; CTD; 1 papers
- CD80 (CD80 molecule): score 0.30; CTD; 1 papers
- ENTPD2 (ectonucleoside triphosphate diphosphohydrolase 2): score 0.30; CTD; 1 papers
- CDH5 (cadherin 5): score 0.30; CTD; 1 papers
- ABCC2 (ATP binding cassette subfamily C member 2): score 0.30; CTD; 1 papers
- MAPK14 (mitogen-activated protein kinase 14): score 0.30; CTD; 1 papers
- HIF1A (hypoxia inducible factor 1 subunit alpha): score 0.30; CTD; 1 papers
- ICAM3 (intercellular adhesion molecule 3): score 0.30; CTD; 1 papers
- IGFBP1 (insulin like growth factor binding protein 1): score 0.30; CTD; 1 papers
- IL7R (interleukin 7 receptor): score 0.30; CTD; 1 papers
- IL12A (interleukin 12A): score 0.30; CTD; 1 papers
- IL12B (interleukin 12B): score 0.30; CTD; 1 papers
- CXCL10 (C-X-C motif chemokine ligand 10): score 0.30; CTD; 1 papers
- KRT7 (keratin 7): score 0.30; CTD; 1 papers
- LOX (lysyl oxidase): score 0.30; CTD; 1 papers
- LOXL2 (lysyl oxidase like 2): score 0.30; CTD; 1 papers
- CXCL9 (C-X-C motif chemokine ligand 9): score 0.30; CTD; 1 papers
- NFE2L2 (NFE2 like bZIP transcription factor 2): score 0.30; CTD; 1 papers
- NFKB1 (nuclear factor kappa B subunit 1): score 0.30; CTD; 1 papers
- NOS2 (nitric oxide synthase 2): score 0.30; CTD; 1 papers
- NOS3 (nitric oxide synthase 3): score 0.30; CTD; 1 papers
- ABCB4 (ATP binding cassette subfamily B member 4): score 0.30; CTD; 2 papers
- RELA (RELA proto-oncogene, NF-kB subunit): score 0.30; CTD; 1 papers
- CCL5 (C-C motif chemokine ligand 5): score 0.30; CTD; 1 papers
- SLC4A2 (solute carrier family 4 member 2): score 0.30; CTD; 1 papers
- SPIB (Spi-B transcription factor): score 0.30; CTD; 1 papers
- STAT4 (signal transducer and activator of transcription 4): score 0.30; CTD; 1 papers
- TGFB1 (transforming growth factor beta 1): score 0.30; CTD; 1 papers
- TNFRSF1A (TNF receptor superfamily member 1A): score 0.30; CTD; 1 papers
- TYK2 (tyrosine kinase 2): score 0.30; CTD; 1 papers
- ABCG2 (ATP binding cassette subfamily G member 2 (JR blood group)): score 0.30; CTD; 1 papers
- KEAP1 (kelch like ECH associated protein 1): score 0.30; CTD; 1 papers
- NSA2 (NSA2 ribosome biogenesis factor): score 0.30; CTD; 1 papers
- UBD (ubiquitin like modifier D): score 0.30; CTD; 1 papers
- CLEC16A (C-type lectin domain containing 16A): score 0.30; CTD; 1 papers
- MMEL1 (membrane metalloendopeptidase like 1): score 0.30; CTD; 1 papers
- CYGB (cytoglobin): score 0.30; CTD; 1 papers
- SLC51B (SLC51 subunit beta): score 0.30; CTD; 1 papers
- DENND1B (DENN domain containing 1B): score 0.30; CTD; 1 papers
- SLC51A (solute carrier family 51 member A): score 0.30; CTD; 1 papers

Disease: Secondary Biliary Cholangitis
UMLS: C0238065
